# bis(5'-adenosyl)-triphosphatase activity (GO:0047710)

Organism: Homo sapiens
Source: miEAA, GO Annotations indirect mature

microRNAs (47):
- hsa-miR-3074-5p
- hsa-miR-4324
- hsa-miR-519a-3p
- hsa-miR-3124-3p
- hsa-miR-3666
- hsa-miR-4266
- hsa-miR-7152-5p
- hsa-miR-519c-3p
- hsa-miR-4517
- hsa-miR-548aj-5p
- hsa-miR-548x-5p
- hsa-miR-30d-5p
- hsa-miR-3616-5p
- hsa-miR-217-5p
- hsa-miR-16-5p
- hsa-miR-548aw
- hsa-miR-519b-3p
- hsa-miR-19b-3p
- hsa-miR-30b-5p
- hsa-miR-130a-3p
- hsa-miR-548g-5p
- hsa-miR-130b-3p
- hsa-miR-215-5p
- hsa-miR-1468-3p
- hsa-miR-30c-5p
- hsa-miR-4295
- hsa-miR-454-3p
- hsa-miR-331-3p
- hsa-miR-625-5p
- hsa-miR-4795-5p
- hsa-miR-548f-5p
- hsa-miR-30e-5p
- hsa-miR-301a-3p
- hsa-miR-1258
- hsa-miR-103a-3p
- hsa-miR-30a-5p
- hsa-miR-544b
- hsa-miR-143-3p
- hsa-miR-301b-3p
- hsa-miR-573
- hsa-miR-378a-5p
- hsa-miR-19a-3p
- hsa-miR-205-5p
- hsa-miR-6888-5p
- hsa-miR-192-5p
- hsa-miR-1200
- hsa-miR-552-5p
